GO term: omegasome
Species: Gallus gallus
Database: Gene Ontology annotations
Description: Omega-shaped (as in the Greek capital letter) intracellular membrane-bounded organelle enriched in phosphatidylinositol 3-phosphate and dynamically connected to the endoplasmic reticulum. Omegasomes are the first step of the formation of autophagosomes via the phagophore assembly sites.
Identifier: GO:1990462
Parent terms: is a intracellular membrane-bounded organelle; part of endomembrane system
Child terms with annotated genes: omegasome membrane (3)
Aspect: cellular component
Evidence codes: IEA electronic annotation

Genes annotated directly (1):
- ZFYVE1 (zinc finger FYVE-type containing 1): located in, IEA

Further genes annotated to more specific terms (2):
ATG14, ULK1
